microRNA set: aromatic-L-amino-acid decarboxylase activity (GO:0004058)
Species: Homo sapiens
Database: miEAA, GO Annotations indirect mature

microRNAs (1):
hsa-miR-145-5p
